Set: hsa-miR-665
Species: Homo sapiens
Database: Harmonizome dataset TargetScan Predicted Conserved microRNA Targets
Description: microRNA 665. microRNAs (miRNAs) are short (20-24 nt) non-coding RNAs that are involved in post-transcriptional regulation of gene expression in multicellular organisms by affecting both the stability and translation of mRNAs. miRNAs are transcribed by RNA polymerase II as part of capped and polyadenylated primary transcripts (pri-miRNAs) that can be either protein-coding or non-coding. The primary transcript is cleaved by the Drosha ribonuclease III enzyme to produce an approximately 70-nt stem-loop precursor miRNA (pre-miRNA), which is further cleaved by the cytoplasmic Dicer ribonuclease to generate the mature miRNA and antisense miRNA star (miRNA*) products. The mature miRNA is incorporated into a RNA-induced silencing complex (RISC), which recognizes target mRNAs through imperfect base pairing with the miRNA and most commonly results in translational inhibition or destabilization of the target mRNA. The RefSeq represents the predicted microRNA stem-loop. [provided by RefSeq, Sep 2009] (NCBI Entrez Gene Database, 100126315)
Link: http://www.targetscan.org/cgi-bin/targetscan/vert_70/targetscan.cgi?mirg=hsa-miR-665
Set type: microRNA
Association: target gene-microRNA associations predicted using conserved miRNA seed sequences
Measurement: association by computational motif search

Genes (362):
BATF2, MRPL49, EHF, MLLT1, NIPBL, NODAL, TXNL1, UQCC1, OCSTAMP, MTFR1L, SRCIN1, ZNF710, PTPRB, SLC23A2, PFKFB2, RASGEF1B, CDC25A, KDR, ZNF410, SLC30A7, HM13, HOXB5, ZER1, PSMF1, CHKB,
ENO2, GDF5, HABP4, ANKRD13C, PRR14L, STX3, SEMA3G, PHF8, TMED9, SLC31A1, CARHSP1, SLC25A13, DBF4B, APLP2, GFI1B, DOK6, SLC35B2, CSF1, BORA, ARL4A, MCRS1, SLC37A3, CHST3, ADGRG1, ALKBH5,
C5orf46, FCGRT, SUMO1, DLX3, SH2D2A, ZNF740, NNAT, PAN2, FNDC5, PRSS8, JPH4, HECTD4, TET3, PRR3, ZNF787, TP53I11, ZNF280C, NKX3-2, CYTH3, TGFBR2, GDAP1L1, PADI3, NCAPH2, FGF9, CACNG8,
NLK, IHH, EEIG1, NHLH1, PLA2G4F, PARVA, TIMM22, BCAM, LASP1, MICALL1, ONECUT2, ATG13, RARB, PLAGL2, SRF, NME7, ACP7, CDC42SE1, TAFA1, C1orf21, XTBD1, ZCCHC2, ASB11, GLIPR2, POU2F1,
RIMKLB, SEZ6L, PKNOX2, TGFBR1, SMYD1, ABHD4, CSNK1G1, KCNB1, SH2D1B, CRIM1, COPS7B, BRD3, RAP1GDS1, KCNN3, TMPRSS11BNL, CHMP4C, ZNF609, RAPH1, OGT, RAP1GAP, TM9SF4, BBC3, C11orf68, STAT3, SMAD7,
SLC17A7, SYT2, LSAMP, ACTR5, PPP2R2A, CHIC2, NSG2, INPP5D, ZNF346, CORO2B, AMOT, SCAMP5, DNAJB12, MYH11, ADAM11, STAT2, ZBTB7C, NIT1, DDX31, NAV1, GGA1, CCAR2, GNG2, FRS3, STRN,
SV2A, TENT4B, ELN, RPS6KA3, LYRM7, MAFG, TIMP3, SDC1, HAO1, XYLT1, PARP16, TNRC6B, ARHGAP1, NFE2L1, MTURN, TAF5L, ZCCHC24, FRMD4A, NECTIN1, DGKG, POU2F2, KDM5C, SREK1IP1, MAP4, PPP4R3B,
MANBAL, FXYD7, MRPL57, ETNK2, STK35, IKBKE, FZD5, CD34, GLP1R, SENP5, PAFAH1B2, UBE2Q1, RNF121, STARD9, B3GNT7, PDGFRB, ZFHX4, VPS4A, LCE1A, SH2D4B, SLAMF6, AJAP1, PACS1, FBXL19, PEDS1,
CACNB3, SNN, ESRRG, CAPN5, CPNE8, LIN52, TBL1XR1, PHLDB1, CNPPD1, PLEK2, SPOCK2, TIMP2, METAP2, ZC3H7B, MATCAP1, CABP7, STARD13, GRIK3, GIMAP8, INO80D, ZBTB7B, ST8SIA2, MEF2D, MTSS2, SOCS7,
PLEKHG5, TRIM66, AREL1, DEDD, SMPD1, DDX3X, PWWP2B, RBM4, SOX17, CHURC1, FHIP2B, MYT1, NCS1, GRIN2B, MRPL17, ELAVL2, SLC7A14, MYO10, STX1B, RNASE13, DCAF11, NTM, TMEM242, KLHDC3, OSBPL6,
SF1, KSR1, LRRC41, TGFB3, DISP2, PRR15L, RBMS2, CALB1, BABAM2, SZRD1, BCL11A, PHOSPHO1, SRRM3, TRMT61A, PLEKHM3, GNAI2, MOCS1, SEC14L2, DDHD1, SETBP1, PDLIM7, KIF21B, UBOX5, KREMEN1, CLUH,
PALM, PHC2, KPNA4, C3orf70, RELT, KIRREL1, KATNB1, MMP24, CAMK2B, FGFR1, OVOL1, ASB7, MOSMO, IMPDH1, PPP1R9A, KAT6A, FNBP1L, DIRAS2, ABAT, NKIRAS2, CBFA2T2, PRICKLE2, FBXO41, ALG9, LRCH4,
NEURL1B, CACNA2D2, ZBTB7A, ANKS6, NRGN, EFNB1, MLLT6, SLC30A2, WTIP, SSH2, SPRED1, ZNF618, RAB3B, CCM2L, HMGB1, OPN1MW, ZNF445, DIAPH1, HMGB3, AKT3, AKAP13, SAP30BP, LIPG, SRPRB, MARK4,
SEPTIN3, CLCN4, THRB, ARFGEF3, POP4, SLC30A6, HEMK1, DCX, CREBZF, TEX261, AGAP2, RLIM, C22orf46P, NSD1, LOC100130705, ATXN7L3, SHC3, SHC1, BNC2, PTPA, TBC1D15, DUSP4, PAG1, TRABD2B, CRTAP,
MLEC, ZNF652, LUZP1, SPRY3, PPP1R16B, SLC38A12, ANKRD52, ATXN1L, RIMS4, SMPD3, PDPK1, MEX3A
